KENPAULLONE
Homo sapiens, Harmonizome dataset DGIdb Drug Targets 2026

Link: https://dgidb.org/results?searchType=drug&searchTerms=KENPAULLONE
Set type: drug
Association: protein-drug associations by data aggregation and curation
Measurement: association by data aggregation

Genes (47):
CCNB1, NR0B1, CDC42BPA, MARK2, CSNK2A1, CDC7, MARK3, PDPK1, STK3, LIMK1, CDK5, GSK3A, PLK4, DYRK1A, GSK3B, FYN, CHEK2, ROCK1, LYN, CHEK1, PIM1, ROCK2, SRC, THPO, LCK,
AURKA, CDK1, AURKB, CSF1R, ABL1, FLT4, FLT1, CDK2, SMN2, SMN1, NPC1, RAB9A, HTT, KDR, FLT3, SMAD3, ATAD5, GMNN, CYP1A2, CYP2D6, EHMT2, CYP3A4
